Formation of the posterior neural plate
Homo sapiens, Harmonizome dataset Reactome Pathways 2024

Link: https://reactome.org/PathwayBrowser/#/R-HSA-9832991
Set type: pathway
Association: protein-pathway associations from curated pathways
Measurement: association by literature curation

Genes (10):
ZEB2 SOX2 FGF8 OTX2 GBX2 POU3F1 WNT3A ZNF521 SOX1 TBX6
